Organism: Rattus norvegicus
Source: Gene Ontology annotations
Aspect: biological process
Evidence codes: IEA electronic annotation; ISO sequence orthology; ISS sequence or structural similarity

Genes annotated directly (4):
- Exosc3 (exosome component 3): acts upstream of or within, ISO
- Exosc6 (exosome component 6): acts upstream of or within, ISO
- Rif1 (replication timing regulatory factor 1): involved in, IEA; ISO
- Tp53bp1 (tumor protein p53 binding protein 1): involved in, IEA; ISO

Genes annotated directly: involved in, ISS; IEA; ISO (4):
- Kmt5b (lysine methyltransferase 5B)
- Kmt5c (lysine methyltransferase 5C)
- Hmces (5-hydroxymethylcytosine binding, ES cell specific)
- Tfrc (transferrin receptor)

Genes annotated directly: involved in, ISO (5):
Mad2l2, Paxip1, Shld1, Shld2, Shld3

Further genes annotated to more specific terms (18):
- Tbx21 (T-box transcription factor 21)
- Ifng (interferon gamma)
- Ptprc (protein tyrosine phosphatase, receptor type, C)
- Msh2 (mutS homolog 2)
- Mlh1 (mutL homolog 1)
- Tgfb1 (transforming growth factor, beta 1)
- Il2 (interleukin 2)
- Clcf1 (cardiotrophin-like cytokine factor 1)
- Pagr1 (Paxip1-associated glutamate-rich protein 1)
- Atad5 (ATPase family, AAA domain containing 5)
- Pms2 (PMS1 homolog 2, mismatch repair system component)
- Stat6 (signal transducer and activator of transcription 6)
- Nsd2 (nuclear receptor binding SET domain protein 2)
- Tnfsf4 (TNF superfamily member 4)
- Il4 (interleukin 4)
- Cd40 (CD40 molecule)
- Cd28 (Cd28 molecule)
- Tnfsf13 (TNF superfamily member 13)

GO term: positive regulation of isotype switching
Any process that activates or increases the frequency, rate or extent of isotype switching.
Identifier: GO:0045830
Synonyms: positive regulation of class switch recombination; positive regulation of class switching; positive regulation of isotype switch recombination; up regulation of isotype switching; up-regulation of isotype switching; upregulation of isotype switching
Parent terms: is a positive regulation of immunoglobulin production; is a positive regulation of immunoglobulin mediated immune response; is a regulation of isotype switching; is a positive regulation of DNA recombination; is a positive regulation of B cell activation; is a positive regulation of developmental process
Regulates: positively regulates isotype switching
Child terms with annotated genes: positive regulation of isotype switching to IgE isotypes (4); positive regulation of isotype switching to IgA isotypes (6); positive regulation of isotype switching to IgG isotypes (13)
